Organism: Rattus norvegicus
Source: Gene Ontology annotations
Aspect: molecular function
Evidence codes: IEA electronic annotation; ISO sequence orthology

Genes annotated directly (1):
- Acsm3 (acyl-CoA synthetase medium-chain family member 3): enables, IEA; ISO

GO term: propionate CoA-transferase activity
Catalysis of the reaction: acetyl-CoA + propanoate = acetate + propanoyl-CoA.
Identifier: GO:0018729
Parent terms: is a CoA-transferase activity
